PMC7553275-ppat.1008851.s008.xlsx-UP aafA Genes overlap-Common To Jejunim And Ileum
Homo sapiens, Enrichr library Rummagene signatures

Study: PMC7553275
Set type: gene sets mined from supplementary tables of open-access papers
Resource: https://rummagene.com/

Labelled up (13):
- MRPL41 (mitochondrial ribosomal protein L41)
- STOM (stomatin)
- CYBA (cytochrome b-245 alpha chain)
- MTMR10 (myotubularin related protein 10)
- MOB1A (MOB kinase activator 1A)
- FAM117B (family with sequence similarity 117 member B)
- FKBP2 (FKBP prolyl isomerase 2)
- SCAMP1 (secretory carrier membrane protein 1)
- CDKN2A (cyclin dependent kinase inhibitor 2A)
- CLIC4 (CLIC family member 4)
- LAMTOR3 (late endosomal/lysosomal adaptor, MAPK and MTOR activator 3)
- LY6E (lymphocyte antigen 6 family member E)
- TM9SF3 (transmembrane 9 superfamily member 3)
